Set: drug transmembrane transporter activity
Species: Homo sapiens
Database: Harmonizome dataset GO Molecular Function Annotations 2015
Description: Enables the directed movement of a drug from one side of a membrane to the other. A drug is any naturally occurring or synthetic substance, other than a nutrient, that, when administered or applied to an organism, affects the structure or functioning of the organism; in particular, any such substance used in the diagnosis, prevention, or treatment of disease. (Gene Ontology, GO_0015238)
Link: http://amigo.geneontology.org/amigo/term/GO:0015238
Set type: molecular function

Genes (16):
SLC19A2, SLC19A3, SLC67A1, SLC15A4, SLC47A2, SLC22A5, SLC38A3, SLC17A3, SLC38A7, SLC18A1, ABCG2, ABCB1, SLC47A1, TSPAN1, ABCB4, EBP
